Organism: Homo sapiens
Source: Harmonizome dataset TISSUES Text-mining Tissue Protein Expression Evidence Scores
Set type: tissue
Association: protein-tissue associations from automated text-mining of biomedical literature
Measurement: association by text-mining

Genes (556):
MSLNL, NOTCH1, ACAN, COMP, ASPSCR1, MMP13, MMP3, CRP, LAX1, FCF1, ADAMTS5, IL1B, COL6A4P1, ADAMTS4, MED12, MMP1, COL2A1, ASPN, TRIM47, SRCIN1, IL6, IGF1, ADAMTS3, TIMP1, SP9,
TNF, SRMS, PRG4, KIN, LCTL, IL1RN, ACRV1, SOX9, F2, F8, GDF5, ALB, PTGS2, TAC1, F10, CMC1, MB, LRCH1, BMP2K, CILP, CALCA, BCKDHA, BGLAP, CS, SERPINC1,
SIK1, TGFB1, COL9A2, IL1A, BGN, SERPINA2, DDR2, NDUFS4, BMP7, TNFRSF1B, COL10A1, ALPL, ARL2BP, NDUFB8, ALPG, ALPP, MSTN, HGD, COL9A1, BMP2, DCN, FMOD, CD68, ANKLE1, MMP9,
MMP2, PTH, MCM8, F3, PRSS21, COL9A3, MATN3, NALF2, PFN2, PHB2, COL1A1, TNFRSF11B, SETD1A, SLC25A32, PGRMC1, MRAP, FRZB, LARS1, JAML, GPR22, ADAM12, HBA2, CLEC3B, ARAP2, F5,
HHAT, LEP, FGF2, UBE2K, EXT1, CACNA1F, BEST3, COL1A2, MUL1, COL5A1, HAS1, FBXO32, NDUFS7, NAA60, COG5, NOVA2, PRRC2A, OR4F29, INS, SMUG1, CD44, IL17A, NME8, SETD2, WRNIP1,
ACP3, F7, FN1, SOD2, MRPL49, NMS, KNG1, AP2A2, MMP8, TM4SF18, ANKLE2, KRT86, FGF7, MVB12B, HYLS1, HIP1, MLX, ETV3, FRMD6, GDF6, TSPAN7, ANKH, PLG, TGFB3, APC2,
MATN1, MARK3, COL11A1, KMT2A, VEGFA, CILP2, MYOD1, SEMA4B, FCGR1A, CASP3, HAPLN1, CD4, TSPO, IGFBP3, CCL2, BPNT2, NAA20, ADAMTS14, CCN2, CHI3L1, MCF2L, TRPV1, CAPN15, SCAF8, CXCL8,
ATP2C1, AGER, ARHGDIA, LRP5, MYOG, SPP1, CTSK, PF4, IL10, TBX4, MYF6, B2M, SLC67A1, PTBP2, SRXN1, BIN2, TNC, S100A8, EPO, FBN2, TIMP2, MPIG6B, LUM, RUNX2, RPS19,
AGAP2, SHBG, CD34, TES, PROS1, FICD, ACE, MMP14, NPS, ECEL1, PTHLH, ZC3H12D, POMC, SLIT2, ELANE, GREM2, DUS4L, SOST, TSKU, PIK3C2A, TTR, PTGS1, MON1A, SOX5, HFE,
FAHD1, DACT3, SOX6, TGFB2, TNXB, VIL1, EPHA4, CD79A, TNFSF11, PLAT, SAA1, CAT, HBA1, TRPC7, TMC6, VCAN, NGF, EIF4EBP1, UFL1, GALNS, ZNF407, GUSB, VWF, CXCL1, VDR,
IHH, WNT16, PLAU, COL11A2, TCF7L1, CST7, GAPDH, ASRGL1, CTSC, S100A9, HYAL2, F9, SNX19, FLNA, NMT1, CREM, HLA-C, UST, RPS6KB1, F2RL3, PCNA, OGA, DSG4, DKK1, COL11A2P1,
PLEKHG5, BCL9, ERCC6, POSTN, COL3A1, EDA, CFL1, ESR1, MAPK14, FTH1, GPANK1, FTL, PTGES, TFPI, KLK8, CYTL1, IBSP, HAS2, CTSB, AKT1, MGP, MMD, HTRA1, MID2, APOL3,
FGF18, OR10K1, EBF4, HOXD11, PLA2G1B, CARD16, KITLG, IGLV5-48, DOT1L, MTOR, LOX, NAT10, JUN, PLA2G2D, RXFP2, HSPG2, BSX, OLR1, FBXW2, SELE, ACKR5, TIMP4, LYZ, HAND2, PNOC,
SHF, PER1, SF3B3, RUNX1T1, PLOD2, SPATA21, IGLV6-57, EXT2, PFKM, URB2, VIPR1, TIMP3, CTSS, NLRP3, WDR20, TNXA, NAMPT, UBE3B, WFIKKN2, ALG12, CSGALNACT2, CPN1, BTK, DLL1, SPAST,
S100A11, TP63, MYF5, SRY, VKORC1, ATP12A, MEFV, MTX1, SMTNL1, ATP4A, CAMP, RPS6, ALOX5, ZFYVE1, DEGS1, PTBP1, RETN, HMGA2, LST1, MTR, HPR, SPSB1, CST3, HBP1, SUGP1,
HP, ITGA2, TNFRSF1A, ESR2, GPX5, EVC, FST, MOCS2, IL18, NUDT21, GPX4, THY1, TACR1, ZNF85, ULK1, RRS1, GJB6, IGLV1-47, VCAM1, RARRES2, GPX1, NOS2, B4GALNT3, EPAS1, RXFP1,
DNAH8, NDUFB6, HLA-DMA, ICAM1, PCYT1A, RXRA, BTNL2, TARS1, INHBC, RING1, IARS1, FYB1, OR10T2, OR6B2, CD163, AMIGO2, RHOA, PPBP, TRIM37, POLR1A, NCOR2, COL16A1, IGLL5, RCC2, PAXBP1,
MAPDA, UQCRB, MMP7, PDGFD, PLEK2, WDFY2, CCDC34, MRI1, CES1P1, CCL4, KNTC1, NCOA1, ABCC2, GC, IGFBP1, CHAD, DEAF1, DPY30, ADAMTSL2, CARS1, FGF1, TF, OSM, MATK, NPY,
NCR3, KCNK6, TP53, SRCAP, IGLV3-9, TESMIN, NHERF2, CASP8, SMAD2, ACAP3, WIPF2, MIA3, ANXA5, PRTG, YIPF1, PFAS, PITX1, CANT1, EEF2, PMP22, OPRM1, MVD, APOL2, SH3BP5, PTN,
PIN1, UNC45A, SNRPD1, XYLT1, C1S, ZFHX3, USP33, CYREN, SOCS3, PSG3, WNT10A, DFFB, CCL3, ELOVL6, SST, HIF1A, ENPP1, CDC5L, BCAP29, ST7, NCF1, SERPINF2, FZD5, NAT9, PTGER4,
FECH, KARS1, RDH11, SLC9A6, STYX, LOXL3, CCN6, PART1, HGS, HSPA4, HK2, PSG2, CP, CR1, BAX, TACR2, LDB1, PLCL1, PARK7, CCL20, ALLC, NDUFS2, CCL8, ACP1, HPS3,
PSME2, ADH5, IL6R, CCL3L1, IL1R1, DNAJC16, CLEC2A, SULT2A1, SACS, SELP, APEX2, ROM1, DDIT4L, FXN, ZDHHC17, PNKP, BLK, ITGAM, PAPOLB, TPRG1L, GPC2, VEZF1, HMGB1, LOXL2, DDB1,
ARHGEF16, RNF112, RFXANK, CGA, TLR4, FUT2

Set: knee
1: A joint in the middle part of the human leg that is the articulation between the femur, tibia, and patella; also: the part of the leg that includes this joint. 2a: The joint in the hind leg of a four-footed vertebrate that corresponds to the human knee. 2b: The carpal joint of the foreleg of a four-footed vertebrate. 2c: The tarsal joint of a bird. 2d: The joint between the femur and tibia of an insect. (BRENDA Tissue and Enzyme Source Ontology, BTO_0003595)
